Relations of Homo sapiens SLC35F3 in MSigDB transcription factor motif sets, through Pathway Commons

SLC35F3 has its expression controlled by HSF1.